Organism: Homo sapiens
Source: xCell

Signature 1 from ENCODE (26):
ZBED2, FGFBP1, KRT6B, KRT5, LY6D, GJB5, S100A14, RAB25, HES2, CALML3, FST, SOX15, DSG3, SFN, KRT6C, F3, JAG2, TMEM40, SULT2B1, SERPINB5, MMP28, PI3, LAD1, IL1A, CSTA,
AP1M2

Signature 2 from ENCODE (18):
- CALML3 (calmodulin like 3)
- KRT6C (keratin 6C)
- TMEM40 (transmembrane protein 40)
- GJB5 (gap junction protein beta 5)
- FGFBP1 (fibroblast growth factor binding protein 1)
- AP1M2 (adaptor related protein complex 1 subunit mu 2)
- SOX15 (SRY-box transcription factor 15)
- RAB25 (RAB25, member RAS oncogene family)
- DSG3 (desmoglein 3)
- CSTA (cystatin A)
- KRT6B (keratin 6B)
- SFN (stratifin)
- PI3 (peptidase inhibitor 3)
- S100A14 (S100 calcium binding protein A14)
- FST (follistatin)
- IL1A (interleukin 1 alpha)
- HES2 (hes family bHLH transcription factor 2)
- ZBED2 (zinc finger BED-type containing 2)

Signature 3 from ENCODE (10):
AP1M2, DSG3, FGFBP1, GJB5, IL1A, KRT6B, S100A14, SFN, SOX15, TMEM40

Signature 1 from FANTOM (98):
G0S2 SH2D3A PPL GPR87 ITGA6 MMP9 ALDH1A3 DEF6 NGFR KLK8 CBLC TP63 KRT6A GJB3 F3 ARTN GNA15 KIAA0040 EREG ELMO3 CRYBG1 FXYD3 SERPINB2 ADAM8 IL1A
LAMB3 ST6GALNAC2 COL17A1 ITGB4 TMEM40 LPAR3 SOX15 SERPINB5 RAB25 SPRR1B LSR GJB5 S100A2 ITGB6 ZBED2 KCNJ15 ANGPTL4 LAMA3 FGFBP1 PLCH2 DLK2 XDH HES2 PKP1 FERMT1
ALS2CL DSG3 SFN EPN3 DSC3 TNS4 NDRG1 PGF LAD1 CALML3 LAMC2 PKP3 TSPAN1 S100A9 PPP1R13L C1orf116 SORL1 MMP28 PRSS8 KRT5 FAT2 IRX4 TRIM29 KRT16 KRT17
SDC1 CSTA CXCL3 CYP27B1 FST S100A8 FGFR3 IL1B KRT6B AP1M2 SLC2A9 EPHA1 TGFA KLK5 S100A14 MPZL2 CDH3 ST14 ESRP1 KRT14 CLCA2 PTHLH JAG2

Signature 2 from FANTOM (63):
ADAM8, ANGPTL4, AP1M2, ARTN, C1orf116, CBLC, CLCA2, COL17A1, CSTA, CYP27B1, DSC3, DSG3, ELMO3, EPN3, EREG, ESRP1, FAT2, FERMT1, FGFBP1, FST, FXYD3, G0S2, GJB3, GJB5, GNA15,
GPR87, IL1A, IL1B, ITGB4, KLK5, KLK8, KRT14, KRT16, KRT17, KRT5, KRT6A, KRT6B, LAD1, LAMA3, LAMB3, LSR, MMP9, MPZL2, PKP1, PKP3, PLCH2, PPP1R13L, PRSS8, RAB25, S100A14,
S100A2, S100A8, S100A9, SERPINB5, SFN, SH2D3A, SLC2A9, SOX15, ST14, TNS4, TP63, TRIM29, ZBED2

Signature 3 from FANTOM (65):
- IL1B (interleukin 1 beta)
- KRT16 (keratin 16)
- KRT17 (keratin 17)
- KLK8 (kallikrein related peptidase 8)
- MPZL2 (myelin protein zero like 2)
- ANGPTL4 (angiopoietin like 4)
- SOX15 (SRY-box transcription factor 15)
- S100A9 (S100 calcium binding protein A9)
- DSC3 (desmocollin 3)
- PKP3 (plakophilin 3)
- ELMO3 (engulfment and cell motility 3)
- KRT14 (keratin 14)
- LAMB3 (laminin subunit beta 3)
- ESRP1 (epithelial splicing regulatory protein 1)
- KRT5 (keratin 5)
- PKP1 (plakophilin 1)
- ADAM8 (ADAM metallopeptidase domain 8)
- TNS4 (tensin 4)
- PLCH2 (phospholipase C eta 2)
- SLC2A9 (solute carrier family 2 member 9)
- GJB5 (gap junction protein beta 5)
- C1orf116 (chromosome 1 open reading frame 116)
- EREG (epiregulin)
- ITGB4 (integrin subunit beta 4)
- LAMC2 (laminin subunit gamma 2)
- CLCA2 (chloride channel accessory 2)
- FGFBP1 (fibroblast growth factor binding protein 1)
- GNA15 (G protein subunit alpha 15)
- S100A14 (S100 calcium binding protein A14)
- FXYD3 (FXYD domain containing ion transport regulator 3)
- KRT6A (keratin 6A)
- G0S2 (G0/G1 switch 2)
- CYP27B1 (cytochrome P450 family 27 subfamily B member 1)
- IL1A (interleukin 1 alpha)
- PRSS8 (serine protease 8)
- ARTN (artemin)
- RAB25 (RAB25, member RAS oncogene family)
- FST (follistatin)
- CALML3 (calmodulin like 3)
- SERPINB5 (serpin family B member 5)
- S100A8 (S100 calcium binding protein A8)
- LSR (lipolysis stimulated lipoprotein receptor)
- TRIM29 (tripartite motif containing 29)
- SH2D3A (SH2 domain containing 3A)
- ZBED2 (zinc finger BED-type containing 2)
- SFN (stratifin)
- LAD1 (ladinin 1)
- CSTA (cystatin A)
- TP63 (tumor protein p63)
- AP1M2 (adaptor related protein complex 1 subunit mu 2)
- FAT2 (FAT atypical cadherin 2)
- S100A2 (S100 calcium binding protein A2)
- CBLC (Cbl proto-oncogene C)
- GJB3 (gap junction protein beta 3)
- FERMT1 (FERM domain containing kindlin 1)
- MMP9 (matrix metallopeptidase 9)
- KLK5 (kallikrein related peptidase 5)
- GPR87 (G protein-coupled receptor 87)
- DSG3 (desmoglein 3)
- ST14 (ST14 transmembrane serine protease matriptase)
- KRT6B (keratin 6B)
- PPP1R13L (protein phosphatase 1 regulatory subunit 13 like)
- COL17A1 (collagen type XVII alpha 1 chain)
- EPN3 (epsin 3)
- LAMA3 (laminin subunit alpha 3)

Signature 1 from HPCA (18):
- CLCA2 (chloride channel accessory 2)
- DLK2 (delta like non-canonical Notch ligand 2)
- DSG3 (desmoglein 3)
- FGFBP1 (fibroblast growth factor binding protein 1)
- FLRT3 (fibronectin leucine rich transmembrane protein 3)
- GJB4 (gap junction protein beta 4)
- IL1A (interleukin 1 alpha)
- KRT14 (keratin 14)
- KRT5 (keratin 5)
- KRT6C (keratin 6C)
- LY6D (lymphocyte antigen 6 family member D)
- MMP28 (matrix metallopeptidase 28)
- PKP3 (plakophilin 3)
- PRMT5 (protein arginine methyltransferase 5)
- PTK6 (protein tyrosine kinase 6)
- SERPINB5 (serpin family B member 5)
- SULT2B1 (sulfotransferase family 2B member 1)
- TP53AIP1 (tumor protein p53 regulated apoptosis inducing protein 1)

Signature 2 from HPCA (53):
SLC6A11 TMEM40 CORO2A DUSP14 LY6D AP1M2 ZBED2 MMP28 PTK6 IRF6 C1orf116 SFN KRT5 BDKRB2 DSC3 KRT14 B3GNT3 GJB3 DSG3 PRSS8 SULT2B1 RAB25 KRT6B HES2 FLRT3
TFCP2L1 F3 PKP1 CALML3 PGF DLK2 KRT6C SERPINB5 CSTA CNKSR1 IL1A GJB5 CLCA2 PLA2G4A LAD1 JAG2 GJB4 ZNF750 FST PI3 PRMT5 LTB4R2 S100A14 FGD6 LPAR3
FGFBP1 SLC12A4 SOX15

Signature 3 from HPCA (46):
RAB25, GJB5, LY6D, S100A14, ZNF750, SERPINB5, FGD6, DSC3, KRT6C, CNKSR1, JAG2, SFN, LAD1, PKP1, CSTA, SOX15, CORO2A, FST, KRT5, GJB4, PRMT5, HES2, MST1R, AP1M2, SULT2B1,
BDKRB2, MMP28, LTB4R2, TFCP2L1, C1orf116, ZBED2, DSG3, CLCA2, PTK6, TMEM40, GJB3, FGFBP1, F3, CALML3, PI3, LPAR3, IL1A, IRF6, KRT14, B3GNT3, KRT6B

Cell type: Keratinocytes
